Organism: Rattus norvegicus
Source: Rat Genome Database, Mammalian Phenotype annotations

Genes whose perturbation gives this phenotype (3):
- Lepr (leptin receptor): PMID:11500530; PMID:9843879; PMID:33568522; 2 more
- Prlhr (prolactin releasing hormone receptor): PMID:15854142
- Mc4r (melanocortin 4 receptor): PMID:20531371

Phenotype: obese
a status with body weight that is grossly above the average, acceptable or desirable weight, usually due to accumulation of excess fat tissue in the body
Identifier: MP:0001261
Synonyms: obesity
Parent terms: is a increased body weight
